Transcription factor: WRKY15 (AT2G23320) (part 5 of 6)
Species: Arabidopsis thaliana
Database: AGRIS AtRegNet

DAP-seq targets, PMID 27203113, continued:
AT5G39861, AT5G39900, AT5G39960, AT5G39990, AT5G39995, AT5G40060, AT5G40070, AT5G40080, AT5G40090, AT5G40110, AT5G40250, AT5G40270, AT5G40275, AT5G40290, AT5G40320, AT5G40340, AT5G40348, AT5G40382, AT5G40405, AT5G40460, AT5G40470, AT5G40490, AT5G40510, AT5G40540, AT5G40590,
AT5G40600, AT5G40620, AT5G40680, AT5G40690, AT5G40720, AT5G40790, AT5G40800, AT5G40810, AT5G40860, AT5G40910, AT5G40920, AT5G40960, AT5G40981, AT5G41060, AT5G41071, AT5G41100, AT5G41110, AT5G41120, AT5G41140, AT5G41170, AT5G41280, AT5G41290, AT5G41300, AT5G41310, AT5G41320,
AT5G41330, AT5G41380, AT5G41420, AT5G41540, AT5G41550, AT5G41580, AT5G41590, AT5G41612, AT5G41660, AT5G41670, AT5G41680, AT5G41685, AT5G41720, AT5G41740, AT5G41750, AT5G41760, AT5G41765, AT5G41774, AT5G41800, AT5G41810, AT5G41835, AT5G41850, AT5G41860, AT5G41890, AT5G41900,
AT5G41960, AT5G41980, AT5G41992, AT5G42000, AT5G42010, AT5G42050, AT5G42140, AT5G42210, AT5G42220, AT5G42223, AT5G42250, AT5G42290, AT5G42310, AT5G42320, AT5G42330, AT5G42360, AT5G42405, AT5G42420, AT5G42430, AT5G42440, AT5G42470, AT5G42490, AT5G42560, AT5G42591, AT5G42635,
AT5G42640, AT5G42700, AT5G42740, AT5G42765, AT5G42785, AT5G42830, AT5G42840, AT5G42860, AT5G42880, AT5G42895, AT5G42905, AT5G42930, AT5G42950, AT5G42955, AT5G42960, AT5G43000, AT5G43030, AT5G43040, AT5G43066, AT5G43100, AT5G43140, AT5G43175, AT5G43190, AT5G43196, AT5G43200,
AT5G43211, AT5G43230, AT5G43240, AT5G43260, AT5G43390, AT5G43400, AT5G43401, AT5G43410, AT5G43415, AT5G43420, AT5G43440, AT5G43450, AT5G43455, AT5G43520, AT5G43535, AT5G43550, AT5G43560, AT5G43570, AT5G43670, AT5G43710, AT5G43740, AT5G43745, AT5G43770, AT5G43910, AT5G43930,
AT5G43960, AT5G44020, AT5G44040, AT5G44050, AT5G44065, AT5G44090, AT5G44150, AT5G44220, AT5G44230, AT5G44250, AT5G44270, AT5G44290, AT5G44306, AT5G44360, AT5G44375, AT5G44380, AT5G44400, AT5G44415, AT5G44418, AT5G44450, AT5G44490, AT5G44530, AT5G44550, AT5G44565, AT5G44568,
AT5G44572, AT5G44574, AT5G44575, AT5G44585, AT5G44590, AT5G44600, AT5G44660, AT5G44680, AT5G44690, AT5G44720, AT5G44730, AT5G44820, AT5G44860, AT5G44875, AT5G44894, AT5G44900, AT5G44910, AT5G44920, AT5G44925, AT5G44940, AT5G44970, AT5G44990, AT5G45000, AT5G45020, AT5G45030,
AT5G45060, AT5G45085, AT5G45113, AT5G45120, AT5G45170, AT5G45180, AT5G45190, AT5G45200, AT5G45210, AT5G45220, AT5G45240, AT5G45280, AT5G45310, AT5G45350, AT5G45410, AT5G45428, AT5G45440, AT5G45460, AT5G45472, AT5G45480, AT5G45490, AT5G45500, AT5G45510, AT5G45520, AT5G45570,
AT5G45580, AT5G45590, AT5G45605, AT5G45620, AT5G45630, AT5G45660, AT5G45670, AT5G45690, AT5G45700, AT5G45730, AT5G45760, AT5G45780, AT5G45790, AT5G45840, AT5G45910, AT5G45960, AT5G46013, AT5G46040, AT5G46070, AT5G46080, AT5G46090, AT5G46130, AT5G46140, AT5G46150, AT5G46195,
AT5G46230, AT5G46260, AT5G46295, AT5G46325, AT5G46380, AT5G46450, AT5G46490, AT5G46510, AT5G46520, AT5G46550, AT5G46560, AT5G46580, AT5G46645, AT5G46720, AT5G46730, AT5G46780, AT5G46840, AT5G46871, AT5G46890, AT5G46900, AT5G46910, AT5G46930, AT5G46950, AT5G46960, AT5G47000,
AT5G47020, AT5G47050, AT5G47070, AT5G47150, AT5G47170, AT5G47210, AT5G47225, AT5G47250, AT5G47300, AT5G47380, AT5G47390, AT5G47420, AT5G47430, AT5G47445, AT5G47530, AT5G47600, AT5G47620, AT5G47690, AT5G47700, AT5G47710, AT5G47730, AT5G47740, AT5G47790, AT5G47800, AT5G47920,
AT5G47940, AT5G47950, AT5G47980, AT5G48020, AT5G48060, AT5G48130, AT5G48140, AT5G48175, AT5G48310, AT5G48320, AT5G48370, AT5G48385, AT5G48420, AT5G48430, AT5G48440, AT5G48460, AT5G48500, AT5G48510, AT5G48540, AT5G48560, AT5G48605, AT5G48650, AT5G48655, AT5G48657, AT5G48675,
AT5G48680, AT5G48700, AT5G48730, AT5G48740, AT5G48750, AT5G48770, AT5G48780, AT5G48830, AT5G48835, AT5G48860, AT5G48900, AT5G48960, AT5G49015, AT5G49040, AT5G49060, AT5G49090, AT5G49110, AT5G49120, AT5G49138, AT5G49170, AT5G49280, AT5G49410, AT5G49420, AT5G49430, AT5G49448,
AT5G49470, AT5G49500, AT5G49525, AT5G49540, AT5G49555, AT5G49560, AT5G49580, AT5G49665, AT5G49680, AT5G49690, AT5G49760, AT5G49770, AT5G49780, AT5G49840, AT5G49870, AT5G49920, AT5G49990, AT5G50000, AT5G50030, AT5G50120, AT5G50130, AT5G50136, AT5G50140, AT5G50150, AT5G50190,
AT5G50220, AT5G50290, AT5G50310, AT5G50330, AT5G50340, AT5G50350, AT5G50450, AT5G50460, AT5G50740, AT5G50760, AT5G50801, AT5G50805, AT5G50840, AT5G50860, AT5G50890, AT5G50915, AT5G50930, AT5G50940, AT5G51010, AT5G51055, AT5G51130, AT5G51160, AT5G51180, AT5G51220, AT5G51250,
AT5G51260, AT5G51270, AT5G51280, AT5G51300, AT5G51340, AT5G51380, AT5G51400, AT5G51410, AT5G51470, AT5G51490, AT5G51510, AT5G51520, AT5G51560, AT5G51570, AT5G51580, AT5G51590, AT5G51620, AT5G51670, AT5G51680, AT5G51730, AT5G51780, AT5G51790, AT5G51795, AT5G51800, AT5G51812,
AT5G51830, AT5G51880, AT5G51910, AT5G51930, AT5G52030, AT5G52050, AT5G52055, AT5G52065, AT5G52080, AT5G52140, AT5G52220, AT5G52272, AT5G52280, AT5G52390, AT5G52410, AT5G52450, AT5G52480, AT5G52530, AT5G52545, AT5G52550, AT5G52552, AT5G52660, AT5G52670, AT5G52690, AT5G52750,
AT5G52800, AT5G52810, AT5G52815, AT5G52840, AT5G52850, AT5G52880, AT5G52882, AT5G52890, AT5G52965, AT5G52975, AT5G53010, AT5G53020, AT5G53030, AT5G53050, AT5G53070, AT5G53080, AT5G53100, AT5G53110, AT5G53135, AT5G53260, AT5G53270, AT5G53320, AT5G53340, AT5G53380, AT5G53410,
AT5G53420, AT5G53451, AT5G53486, AT5G53570, AT5G53588, AT5G53590, AT5G53592, AT5G53635, AT5G53700, AT5G53710, AT5G53720, AT5G53730, AT5G53740, AT5G53742, AT5G53750, AT5G53830, AT5G53840, AT5G53880, AT5G53895, AT5G53910, AT5G53930, AT5G53940, AT5G53990, AT5G54040, AT5G54050,
AT5G54062, AT5G54067, AT5G54100, AT5G54145, AT5G54148, AT5G54170, AT5G54200, AT5G54215, AT5G54220, AT5G54240, AT5G54300, AT5G54350, AT5G54370, AT5G54400, AT5G54460, AT5G54480, AT5G54520, AT5G54585, AT5G54620, AT5G54700, AT5G54710, AT5G54720, AT5G54750, AT5G54760, AT5G54780,
AT5G54790, AT5G54820, AT5G54850, AT5G54860, AT5G54865, AT5G54870, AT5G54920, AT5G54930, AT5G55040, AT5G55050, AT5G55055, AT5G55056, AT5G55060, AT5G55100, AT5G55132, AT5G55150, AT5G55180, AT5G55220, AT5G55270, AT5G55330, AT5G55350, AT5G55430, AT5G55440, AT5G55460, AT5G55510,
AT5G55530, AT5G55560, AT5G55570, AT5G55600, AT5G55610, AT5G55670, AT5G55800, AT5G55830, AT5G55840, AT5G55860, AT5G55870, AT5G55896, AT5G55900, AT5G55960, AT5G55970, AT5G55980, AT5G56020, AT5G56061, AT5G56075, AT5G56140, AT5G56200, AT5G56260, AT5G56325, AT5G56350, AT5G56369,
AT5G56400, AT5G56452, AT5G56520, AT5G56530, AT5G56544, AT5G56560, AT5G56570, AT5G56590, AT5G56610, AT5G56690, AT5G56745, AT5G56770, AT5G56840, AT5G56850, AT5G56865, AT5G56880, AT5G56890, AT5G56960, AT5G56975, AT5G56980, AT5G57000, AT5G57010, AT5G57035, AT5G57040, AT5G57070,
AT5G57100, AT5G57120, AT5G57123, AT5G57150, AT5G57181, AT5G57200, AT5G57210, AT5G57230, AT5G57270, AT5G57400, AT5G57460, AT5G57480, AT5G57500, AT5G57535, AT5G57580, AT5G57625, AT5G57710, AT5G57720, AT5G57747, AT5G57750, AT5G57760, AT5G57785, AT5G57820, AT5G57840, AT5G57890,
AT5G57950, AT5G57970, AT5G58000, AT5G58110, AT5G58150, AT5G58160, AT5G58210, AT5G58280, AT5G58300, AT5G58340, AT5G58375, AT5G58410, AT5G58412, AT5G58480, AT5G58510, AT5G58520, AT5G58530, AT5G58540, AT5G58595, AT5G58610, AT5G58720, AT5G58750, AT5G58784, AT5G58800, AT5G58840,
AT5G58900, AT5G59020, AT5G59050, AT5G59055, AT5G59070, AT5G59080, AT5G59170, AT5G59190, AT5G59210, AT5G59250, AT5G59260, AT5G59270, AT5G59305, AT5G59330, AT5G59360, AT5G59410, AT5G59450, AT5G59480, AT5G59490, AT5G59500, AT5G59540, AT5G59610, AT5G59640, AT5G59650, AT5G59662,
AT5G59670, AT5G59680, AT5G59700, AT5G59740, AT5G59760, AT5G59770, AT5G59790, AT5G59830, AT5G59930, AT5G59940, AT5G59945, AT5G59990, AT5G60000, AT5G60010, AT5G60150, AT5G60160, AT5G60170, AT5G60250, AT5G60270, AT5G60280, AT5G60290, AT5G60310, AT5G60320, AT5G60350, AT5G60370,
AT5G60380, AT5G60390, AT5G60430, AT5G60470, AT5G60520, AT5G60530, AT5G60548, AT5G60553, AT5G60570, AT5G60580, AT5G60615, AT5G60680, AT5G60700, AT5G60710, AT5G60720, AT5G60730, AT5G60750, AT5G60760, AT5G60800, AT5G60930, AT5G60966, AT5G60978, AT5G60980, AT5G61040, AT5G61050,
AT5G61120, AT5G61140, AT5G61180, AT5G61260, AT5G61345, AT5G61350, AT5G61370, AT5G61390, AT5G61445, AT5G61470, AT5G61490, AT5G61540, AT5G61550, AT5G61560, AT5G61660, AT5G61865, AT5G61880, AT5G61890, AT5G61940, AT5G61970, AT5G61990, AT5G62030, AT5G62060, AT5G62080, AT5G62130,
AT5G62140, AT5G62150, AT5G62200, AT5G62260, AT5G62300, AT5G62340, AT5G62350, AT5G62370, AT5G62420, AT5G62460, AT5G62550, AT5G62560, AT5G62570, AT5G62580, AT5G62610, AT5G62620, AT5G62650, AT5G62660, AT5G62710, AT5G62720, AT5G62750, AT5G62760, AT5G62770, AT5G62820, AT5G62865,
AT5G62890, AT5G62970, AT5G63040, AT5G63080, AT5G63085, AT5G63087, AT5G63130, AT5G63145, AT5G63168, AT5G63170, AT5G63180, AT5G63200, AT5G63220, AT5G63300, AT5G63340, AT5G63370, AT5G63380, AT5G63410, AT5G63500, AT5G63700, AT5G63820, AT5G63830, AT5G63905, AT5G63930, AT5G63941,
AT5G63960, AT5G63990, AT5G64090, AT5G64100, AT5G64120, AT5G64130, AT5G64170, AT5G64190, AT5G64220, AT5G64380, AT5G64395, AT5G64401, AT5G64430, AT5G64460, AT5G64480, AT5G64541, AT5G64550, AT5G64552, AT5G64572, AT5G64590, AT5G64640, AT5G64685, AT5G64690, AT5G64735, AT5G64780,
AT5G64790, AT5G64820, AT5G64830, AT5G64850, AT5G64855, AT5G64870, AT5G64880, AT5G65130, AT5G65166, AT5G65170, AT5G65180, AT5G65220, AT5G65260, AT5G65320, AT5G65340, AT5G65370, AT5G65380, AT5G65445, AT5G65470, AT5G65480, AT5G65490, AT5G65500, AT5G65520, AT5G65533, AT5G65550,
AT5G65560, AT5G65580, AT5G65600, AT5G65615, AT5G65620, AT5G65650, AT5G65676, AT5G65685, AT5G65760, AT5G65860, AT5G65880, AT5G65910, AT5G65920, AT5G65925, AT5G65980, AT5G65990, AT5G66053, AT5G66060, AT5G66070, AT5G66080, AT5G66090, AT5G66220, AT5G66240, AT5G66250, AT5G66310,
AT5G66330, AT5G66340, AT5G66370, AT5G66390, AT5G66430, AT5G66455, AT5G66490, AT5G66500, AT5G66530, AT5G66550, AT5G66558, AT5G66580, AT5G66590, AT5G66600, AT5G66650, AT5G66658, AT5G66670, AT5G66675, AT5G66790, AT5G66800, AT5G66810, AT5G66815, AT5G66860, AT5G66900, AT5G66910,
AT5G66930, AT5G66950, AT5G67000, AT5G67020, AT5G67040, AT5G67050, AT5G67090, AT5G67200, AT5G67220, AT5G67290, AT5G67340, AT5G67350, AT5G67410, AT5G67411, AT5G67430, AT5G67455, AT5G67460, AT5G67510, AT5G67540, AT5G67610, AT5G67620, AT5G67630, AT5G67640, AT5MAT, ATAF1,
ATAF2, ATARD2, AtATG18a, ATATH8, ATAUX2-11, ATB' DELTA, ATB' GAMMA, ATBCAT-5, ATBETAFRUCT4, ATBFRUCT1, ATCAD4, AtCaN2, ATCHX13, ATCHX5, ATCHX7, ATCRT1, ATCS, ATCSA-1, ATCSLA09, ATCSLC08, ATCTH, ATDUF1, ATE1, ATE2F2, ATERDJ2A,
ATERDJ2B, ATFP8, ATG13, ATG18B, ATG18D, ATG18H, ATG2, ATG3, ATG8H, ATGA2OX1, ATGLR1.2, ATGP4, ATGSTF13, ATH9, ATHAL3B, ATHB13, AtHB23, ATHM2, ATI1, ATI2, AtIPCS2, AtIPCS3, ATJ1, ATJ6, ATK1,
ATK2, ATK3, ATK5, AtkdsA1, ATL15, ATL1F, ATL2, ATL3, ATL5, ATL9, AtLEA4-1, ATLIG4, ATM, ATM1, ATM2, ATMAP65-6, ATMDAR2, ATMIN7, ATML1, ATMND1, ATMPK13, ATMPK8, ATMRK1, ATMS1, AtMT4a,
AtMYB103, ATMYC1, ATN1, ATNTH1, AtNug2, ATO, ATOBGM, ATP-PRT1, ATP-PRT2, ATPC1, ATPC2, ATPI4K ALPHA, ATPMEPCRB, ATPMEPCRC, ATPMEPCRD, ATPQ, ATPXG2, ATR, ATR1, ATR2, ATRAD17, ATRBP45C, ATRER1A, ATRER1C1, ATRX,
ATRZ-1A, AtRZ-1b, ATS, ATS1, ATS2, AtS40-3, ATSAC1, ATSAC1B, ATSDI1, ATSK12, ATSPS4F, ATSTE14B, ATSYP24, ATSYTF, ATTPPA, ATU2AF35A, AtVEX1, ATVPS33, ATX1, ATX2, ATXR5, ATXR6, ATYKT62, AUD1, AUG2,
AUG3, AUL1, AUR2, AUR3, AUX1, AVA-P2, AVA-P4, AVP1, AXR1, AXR3, AXR4, AXS1, AXS2, AZG1, AZG2, AZI1, B ALPHA, B120, B160, B70, B73, BAC2, BAG1, BAG2, BAG3,
BAG6, BAG7, BAK1, BAM1, BAM2, BAM3, BAM4, BAM6, BAM7, BAP1, BAP2, BARD1, BARS1, BASS2, BAT1, BBC1, BBD1, BBM, BBX15, BBX18, BBX21, BBX28, BBX29, BBX30, BBX32,
BBX8, BCA4, BCAT3, BCB, BCCP2, BCDH BETA1, BCS1, BEE1, BEE3, BEH1, BEH2, BEH3, BEN1, BET9, BETA-OHASE 2, BETA-VPE, BETAG4, BFN1, BFT, BG3, BGAL1, BGAL12, BGAL16, BGAL17, BGAL3,
BGAL4, BGAL5, BGAL7, BGAL9, BGLU1, BGLU12, BGLU16, BGLU17, BGLU22, BGLU24, BGLU25, BGLU27, BGLU28, BGLU31, BGLU33, BGLU42, BGLU44, BGLU45, BGLU46, BG_PPAP, BHLH100, BHLH101, bHLH115, BHLH32, bHLH39,
BHLH92, BI1, BIA1, BIG, BIGYIN, BIK1, BIL4, BIM1, BIM2, BIN2, BIN4, BIP1, BIP2, BIR1, BLH1, BLH11, BLH3, BLH5, BLI, BLOS1, BME3, BNQ2, BNS, BOB1, BON2,
BON3, BOP1, BOP2, BOR1, BOU, BPC1, BPC2, BPC3, BPC7, BPEp, BPM1, BPS1, BPS3, BRC1, BRCA1, BRCC36B, BRG1, BRG2, BRG3, BRH1, BRIZ1, BRK1, BRL1, BRL2, BRM,
BRS1, BRU6, BRX-LIKE3, BS1, BSH, BSK1, BSK10, BSK11, BSK2, BSK3, BSK5, BSK6, BSK7, BSK8, BSK9, BSL1, BSL3, BST1, BSU1, BT1, BT2, BT5, BTI3, BTR1L, BTS,
BUBR1, BUD2, BUG22, BXL1, BXL2, BXL3, bZIP1, bZIP16, BZIP17, bZIP19, bZIP2, bZIP23, BZIP27, BZIP28, bZIP3, bZIP4, bZIP42, BZIP49, bZIP5, BZIP53, bZIP58, BZIP60, bZIP70, bZIP75, BZO2H1,
BZO2H3, BZS1, c-NAD-MDH1, C/VIF1, C4H, CA1, CA2, CAB1, CAB3, CAC2, CAD1, CAD5, CAD6, CAD9, CAF1b, CAL, CALS1, CALS5, CalS7, CAM2, CAM3, CAM4, CAM6, CAM8, CAM9,
CAMBP25, CAMS1, CAN, Cand1, CAND1, Cand3, Cand6, Cand8, CAP1, CARA, CARAB-AK-LYS, CARB, CaS, CAS1, CASP2, CASP3, CASP4, CASP5, CAT1, CAT2, CAT3, CAT4, CAT6, CAT7, CAT8,
CAT9, CAX1, CAX2, CAX4, CAX5, CAX6, CB5-A, CB5-B, CB5-C, CB5-E, CB5LP, CBF1, CBL1, CBL5, CBL6, CBL7, CBL9, CBP60G, CBR, CBSX4, CBSX5, CBSX6, CCA1, CCC1, CCD1,
CCD8, CCL, CCOAMT, CCoAOMT1, CCP3, CCR1, CCR2, CCR3, CCR4, CCT1, CCX4, CDA1, CDC2, CDC27a, CDC45, CDC48C, CDC5, CDC6, CDEF1, CDI, CDKB1;2, CDKB2;1, CDKD1;1, CDL1, CDPK1,
CDPK2, CDPK6, CDPMEK, CDR1, CDS1, CDS2, CDSP32, CDT1A, CDT1B, CEF, CEJ1, CEL5, CEN2, CENP-C, CEP1, CER10, CER2, CER3, CER4, CER7, CER9, CERK1, CES, CES101, CESA1,
CESA10, CESA2, CESA4, CESA5, CESA6, CEST, CEV1, CGLD27, CHI, CHIA, ChiC, CHIP, CHL-CPN10, CHR1, CHR17, chr31, CHR34, CHR38, CHR5, CHX10, CHX12, CHX16, CHX17, CHX18, CHX20,
CHX21, CHX26, CHX27, CHX6A, CHX9, CHY1, CIB5, cICDH, CID10, CID12, CID3, CID5, CID6, CID7, CID9, CINV1, CINV2, CIP1, CIP111, CIP4.1, CIP7, CIPK1, CIPK12, CIPK13, CIPK15,
CIPK17, CIPK18, CIPK19, CIPK20, CIPK21, CIPK22, CIPK23, CIPK5, CIPK8, CK1, CKA1, CKA3, CKB3, CKI1, ckl12, CKL13, ckl3, ckl4, CKL6, CKS2, CKX1, CKX2, CKX3, CKX4, CKX5,
CKX6, CKX7, CLA1, CLASP, CLC-C, CLC-D, CLC-F, CLC2, CLE1, CLE11, CLE12, CLE13, CLE14, CLE16, CLE17, CLE18, CLE19, CLE2, CLE20, CLE27, CLE3, CLE40, CLE41, CLE42, CLE43,
CLE44, CLE45, CLE5, CLE6, CLF, CLL1, CLL2, CLPB2, CLPB4, CLPC1, CLPP4, CLPS5, CLT1, CLT2, CLT3, CLUB, CLV1, CM1, CM2, CM3, CML11, CML37, CML43, CMPG1, CMPG2,
CMT1, CMT3, CNBT1, CNGC11, CNGC14, CNGC15, CNGC17, CNGC3, CNGC4, CNGC6, CNGC8, CNGC9, CNI1, CNX2, CNX3, CNX5, CO, COBL1, COBL11, COBL5, COBL7, COBL8, COI1, COL2, COL4,
COL5, COL9, COP1, COPT5, COPT6, COR15A, COR15B, COR413-PM2, COR413IM1, COS1, COV1, COW1, COX19-2, COX6B, CP1, CP12-3, CPC, CPD, CPFTSY, cpHsc70-2, CPI1, CPISCA, CPK1, CPK14, CPK17,
CPK18, CPK2, CPK21, CPK22, CPK23, CPK25, CPK27, CPK29, CPK30, CPK31, CPK32, CPK34, CPK5, CPK6, CPK7, CPK9, CPL2, CPN20, Cpn60beta3, Cpn60beta4, CPR5, CPSF160, CPSF73-II, CPT, cPT1,
cPT6, CPZ, CR4, CR88, CRCK1, CRCK2, CRCK3, CRF1, CRF10, CRF11, CRF2, CRF3, CRF4, CRF5, CRK, CRK10, CRK11, CRK13, CRK14, CRK15, CRK18, CRK19, CRK2, CRK20, CRK23,
CRK24, CRK25, CRK26, CRK27, CRK28, CRK29, CRK3, CRK31, CRK32, CRK34, CRK36, CRK38, CRK41, CRK5, CRK8, CRL, CRL1, CRL2, CRLK1, CRLK2, CRR2, CRR22, CRR28, CRR4, CRT1b,
CRT3, CRTISO, CRU2, CRU3, CSA1, CSD1, CSDP1, CSK, CSLA02, CSLA03, CSLA07, CSLA11, CSLA14, CSLB01, CSLB04, CSLC04, CSLC5, CSLC6, CSLD2, CSLD3, CSLD4, CSLD5, CSLD6, CSLE1, CSLG1,
CSLG3, CSN5A, CSN5B, CSN6B, CSP41A, CST, CSTF77, CSY3, CTC1, CTF2A, CTF2B, CTR1, CuAO1, CUC1, CUC2, CUC3, CUE1, CUL1, CUL3, CW14, CW9, CWINV2, cwINV4, CWINV5, CWLP,
CXE12, CXE20, CXE5, CXIP2, CXXS1, CYCA1;1, CYCA2;3, CYCA3;2, CYCB2;2, CYCB2;3, CYCB3;1, CYCD1;1, CYCD2;1, CYCD3;1, CYCD3;2, CYCD3;3, CYCD4;1, CYCD4;2, CYCD6;1, CYCH;1, CYCJ18, CYCP2;1, cycp3;1, CYCP3;2, CYCP4;3,
CYCT1;1, CYCT1;3, CYCT1;4, CYL1, CYN, CYP38, CYP51G1, CYP51G2, CYP59, CYP702A5, CYP702A7P, CYP704A1, CYP704A2, CYP705A1, CYP705A12, CYP705A13, CYP705A15, CYP705A18, CYP705A2, CYP705A20, CYP705A21, CYP705A22, CYP705A23, CYP705A24, CYP705A25,
CYP705A27, CYP705A28, CYP705A3, CYP705A30, CYP705A33, CYP705A4, CYP705A5, CYP705A6, CYP705A8, CYP705A9, CYP706A1, CYP706A3, CYP706A7, CYP707A1, CYP707A3, CYP708A1, CYP708A2, CYP708A3, CYP709B3, CYP71, CYP710A1, CYP710A3, CYP711A1, CYP714A2, CYP715A1,
CYP716A2, CYP718, CYP71A12, CYP71A14, CYP71A20, CYP71A21, CYP71A22, CYP71A23, CYP71A24, CYP71A25, CYP71B12, CYP71B13, CYP71B14, CYP71B19, CYP71B2, CYP71B21, CYP71B23, CYP71B24, CYP71B26, CYP71B27, CYP71B3, CYP71B30P, CYP71B32, CYP71B34, CYP71B36,
CYP71B38, CYP71B6, CYP71B7, CYP721A1, CYP722A1, CYP724A1, CYP72A14, CYP72A7, CYP72A8, CYP72A9, CYP735A1, CYP735A2, CYP76C2, CYP76C3, CYP76C4, CYP76G1, CYP77A6, CYP78A10, CYP78A5, CYP78A6, CYP78A7, CYP78A8, CYP78A9, CYP79B2, CYP79B3,
CYP79C2, CYP81D1, CYP81D3, CYP81D5, CYP81D6, CYP81D7, CYP81D8, CYP81F3, CYP81H1, CYP81K2, CYP82C2, CYP82C3, CYP82C4, CYP82F1, CYP83A1, CYP83B1, CYP84A4, CYP86A1, CYP86A2, CYP86A4, CYP86A7, CYP86A8, CYP86C1, CYP86C2, CYP86C3,
CYP87A2, CYP88A3, CYP89A3, CYP89A6, CYP91A2, CYP93D1, CYP94B1, CYP94B2, CYP94C1, CYP94D1, CYP96A1, CYP96A10, CYP96A13, CYP96A15, CYP96A3, CYP96A4, CYP96A5, CYP97A3, CYP98A3, CYS2, CYSA, CYSB, CYSC1, CYT1, CZF1,
D27, D2HGDH, D6PKL1, DA1, DAA1, DABB1, DAC, DAN1, DAR3, DAR4, DAR5, DAR6, DAR7, DAU1, DAW1, DAZ2, DAZ3, DBE1, DCAF1, DCL1, DCL2, DCL3, DCL4, DCP1, DCP2,
DCP5, DCP5-L, DD18, DD46, DDB1A, DDB2, DDI1, DEAR3, DEG12, DEG14, DEG2, DEG7, DEG8, DEL1, DEL3, delta-ADR, DELTA-OAT, DER1, DER2.1, DES-1-LIKE, DET2, DET3, DEX1, DFB, DFC,
DFL1, DFL2, DFR, DG1, DGAT2, DGAT3, DGK1, DGK2, DGK3, DGK4, DGL, DGS1, DHAR3, DHDPS1, DHDPS2, DI21, DIC2, DIN10, DIN2, DIN4, DIN9, DIP2, DIR6, DIS2, DiT1,
DIT2.1, DJ1C, DJ1D, DJ1F, DL1, DL1C, DL1D, DL3, DLAH, DME, DML2, DML3, DMP1, DMP2, DMP7, DMR6, DMS11, DMT2, DOF1, DOF2, DOF2.4, DOF4.3, DOF4.4, DOF4.5, DOF4.7,
DOGT1, DOR, DOT3, DOT5, DOX1, DPA, DPA4, DPB, DPD1, DPL1, DR4, DRB3, DRB4, DRB5, DRD1, DREB26, DREB2C, DRG1, DRIP1, DRIP2, DRM2, DRM3, DRNL, DRP3B, DRP4A,
DRS1, DRT101, DRT102, DSEL, DSPTP1, DSS1(I), DTA2, DTX1, DTX35, DUF4, DUF6, DUF7, DUO1, DUR3, DVL21, DWA1, DWA2, DWA3, DWF1, DWF4, DWF5, DYL1, E1 ALPHA, E12A11, E2F3,
EB1B, EB1C, EBF1, EBS1, EBS5, EC1.4, ECA2, ECA3, ECH2, ECHIA, ECHID, ECIP1, ECP63, ECR1, ECT1, ECT10, ECT5, ECT6, ECT7, ECT8, EDA10, EDA11, EDA12, EDA18, EDA2,
EDA21, EDA24, EDA3, EDA30, EDA31, EDA34, EDA36, EDA39, EDA4, EDA40, EDA5, EDA6, EDA8, EDA9, EDD1, EDL1, EDR1, EDS16, EDS5, EEL, EER4, EFE, EFR, EFS, EGL3,
EGY2, EHB1, EHD1, EHD2, EICBP.B, EIF2, EIF2 ALPHA, EIF2 GAMMA, EIF3B-2, EIF3C, EIF3G1, EIF3G2, EIF4A-2, EIF4A-III, EIF4B1, EIF4B2, EIF4E, EIF4G, eIF6B, eIFiso4G1, eIFiso4G2, EIL1, EIL3, EIN2, EIN3,
EIP9, EIR1, ELC-Like, ELF4, ELF4-L1, ELF4-L2, ELF4-L4, ELF5A-3, ELF6, ELF7, ELF8, ELIP1, ELIP2, EM1, emb1027, emb1067, EMB1290, EMB1303, emb1345, emb1379, EMB140, emb1417, emb1441, EMB1444, emb1513,
emb1579, EMB1674, emb1703, EMB175, EMB1789, EMB1865, EMB1895, emb1967, emb1974, emb1997, EMB2016, EMB2024, emb2076, EMB2107, emb2170, emb2204, EMB2247, EMB2271, emb2386, emb2410, EMB2421, EMB2423, EMB2453, emb2458, EMB25,
EMB2654, emb2726, EMB2729, EMB2730, emb2731, emb2734, emb2739, EMB2744, emb2746, EMB2753, EMB2758, EMB2763, EMB2765, EMB2766, EMB2768, EMB2773, EMB2785, EMB2786, EMB2788, EMB2799, EMB2804, EMB2816, EMB3011, EMB3012, EMB3108,
EMB3113, EMB3114, EMB3120, EMB3126, EMB3127, EMB3129, EMB3137, EMB3142, EMB3144, EMB3147, EMB93, EMB975, EME1A, EME1B, EMF1, EMF2, EML1, EML2, EML4, EMS1, ENDO2, ENDO3, ENDO5, ENGase85A, ENGase85B,
ENO1, ENODL10, ENODL11, ENODL14, ENODL16, ENODL18, ENODL20, ENODL22, ENODL3, ENODL4, ENODL5, ENODL6, ENODL9, ENP, ENT4, EOL1, EP1, EP3, EPC1, EPF1, EPF2, ER, ERCC1, ERD1, ERD10,
ERD2, ERD2B, ERD3, ERD4, ERD5, ERD7, ERDL6, ERF-1, ERF1, ERF10, ERF104, ERF110, ERF14, ERF15, ERF3, ERF5, ERF53, ERF7, ERF8, ERF9, ERG28, ERH3, ERL2, ERO1, ERO2,
ERS, ERS1, ESC, ESE2, ESE3, ESK1, ESL1, ESP, ESP3, ESP4, ET2, ETFALPHA, ETG1, ETL1, ETP1, ETP2, ETT, EULS3, EX2, EXL4, EXL7, EXLA3, EXLB1, EXO, EXO70A1,
EXO70A3, EXO70B1, EXO70B2, EXO70C1, EXO70C2, EXO70E1, EXO70E2, EXO70F1, EXO70G1, EXO70H1, EXO70H2, EXO70H4, EXO70H5, EXO70H7, EXP26, EXPA1, EXPA10, EXPA11, EXPA13, EXPA14, EXPA15, EXPA17, EXPA19, EXPA21, EXPA23,
EXPA4, EXPA6, EXPA7, EXPA8, EXPA9, EXPB1, EXPB2, EXPB3, EXPB4, EXT-like, EXT13, EXT3, EXT4, EYE, F8H, FAB1, FAB1A, FAB1B, FAB1C, FAB1D, FAC1, FACE2, FACT, FAD6, FAF2,
FAH1, FAMT, FANCM, FAR1, FAR4, FAS2, FAS4, FASS, FBA1, FBA6, FBA7, FBD1, FBH1, FBH2, FBH3, FBL17, FBP, FBP7, FBR12, FBS3, FBS4, FBW2, FC1, FC2, FCLY,
FD, FD3, FDM1, FDM3, FDM4, FEI1, FER, FER2, FER3, Fes1A, Fes1B, FEY, FEZ, FH19, FH4, Fh5, FH8, FHY1, FIB2, FIB4, FIM1, FIO1, FIP1, FIP1[V], FIP2,
FKBP15-2, FKD1, FKF1, FKGP, FLA1, FLA13, FLA15, FLA16, FLA17, FLA18, FLA2, FLA5, FLC, FLDH, FLK, FLN1, FLP1, FLR1, FLS2, FLS4, FMA, FMN/FHY, FMO GS-OX3, FMO GS-OX4, FMO GS-OX5,
FMO1, FNR1, FOLB1, FOLB3, FOLK, FOLT1, FP3, FPA, FPS1, FQR1, FRA1, FRD3, FRK1, FRO1, FRO2, FRO3, FRO5, FRO8, FRS1, FRS3, FRS4, FRS5, FRS6, FRS8, FRS9,
FRU, FRUCT5, FT, FTIP1, FTM1, FTSH1, ftsh3, FTSH6, ftsh7, FTSH8, FTSZ1-1, FTSZ2-1, FTSZ2-2, FUM1, FUS12, FUS3, FUS6, FUT10, FUT12, FUT2, FUT4, FUT5, FUT6, FY, FYD,
FYPP1, FZR2, G-TMT, G1, G18E, G18F, G2484-1, G3Pp1, G3Pp2, G3Pp3, G6PD2, G6PD6, GA20OX3, GA20OX5, GA2OX4, GA2OX5, GA2OX6, GA2OX7, GA3OX2, GA3OX3, GAD, GAD2, GAD4, GAD5, GAE1,
GAE5, GAE6, GAI, GalAK, GALK, GALS3, GAMMA CA1, GAMMA CAL1, GAMMA-ADAPTIN 1, GAMMA-TIP, GAMT2, GAPA-2, GAPB, GAPC1, GAPC2, GAPCP-2, GASA1, GASA5, GAT1_2.1, GATA1, GATA10, GATA13, GATA14, GATA16, GATA19,
GATA26, GATA27, GATA3, GATA4, GATA5, GATA6, GATA9, GATL10, GATL2, GATL3, GATL5, GAUT14, GAUT6, GBF1, GBF2, GBF3, GBF4, GBF6, GC1, GC2, GC4, GCD1, GCH, GCP2, GCP4,
GCS1, GCT, GDAP1, GDH1, GDH2, GDI1, GDI2, GDPD3, GDPD4, GDPD6, GDU1, GDU5, GEA6, GEM, GER1, GER2, GF14 PHI, GFA2, GFAT, GGH1, GGH2, GGP3, GGPS4, GGPS6, GGR,
GGT1, GH3.1, GH3.17, GH3.4, GH3.9, GH9B1, GH9B13, GH9B16, GH9B17, GH9B5, GH9B6, GH9B8, GH9C1, GH9C2, GH9C3, GID1A, GID1B, GID1C, GIK, GIL1, GIP1, GIP2, GK-1, GL2, GL22,
GL3, GLA1, GLB3, GLDH, GLDP2, GLIP1, GLIP2, GLIP3, GLIP4, GLIP5, GLK2, GLL22, GLOX1, GLP10, GLP4, GLP5, GLP6, GLP8, GLP9, GLR1.1, GLR1.3, GLR1.4, GLR2, GLR2.1, GLR2.2,
GLR2.3, GLR2.5, GLR2.6, GLR2.7, GLR2.9, GLR3.3, GLR5, GLTP1, GLTP2, GLTP3, GLU1, GLU2, GLUR2, GLX2-4, GLX2-5, GLY3, GLYI8, GMD1, GMI1, GMII, GNA1, GNC, GNL1, GolS1, GolS4,
GolS5, GolS7, GONST1, GONST4, GORK, GOS12, GOX1, GOX3, GP ALPHA 1, GPAT1, GPAT2, GPAT3, GPAT4, GPAT6, GPAT7, GPAT9, GPK1, GPP1, GPRI1, GPX2, GPX3, GPX4, GPX5, GPX8, GR,
GR-RBP5, GR-RBP6, GR1, GRF1, GRF10, GRF2, GRF3, GRF4, GRF6, GRF7, GRF8, GRH1, GRI, GRIK1, GRIK2, GRL, GRP-3, GRP14, GRP17, GRP18, GRP19, GRP23, GRP2B, GRP3S, GRP4,
GRP5, GRV2, GRX4, GRX480, GRXC1, GRXS13, GS2, GSA1, GSA2, GSK1, GSL09, GSL10, GSL11, GSL12, GSNAP, GSO1, GSO2, GSR 1, GSR2, GSTF10, GSTF2, GSTF6, GSTF7, GSTL1, GSTT2,
GSTT3, GSTU10, GSTU11, GSTU12, GSTU14, GSTU15, GSTU18, GSTU19, GSTU22, GSTU23, GSTU27, GSTU28, GSTU3, GSTU5, GSTU8, GSTU9, GSTZ1, GT13, GT18, GT72B1, GTB1, GTC2, GTE2, GTE3, GTE7,
GTE8, GTG1, GTG2, GTL1, GTR1, GTR2, GulLO2, GulLO3, GUN1, GUS1, GUT2, GXM3, GXMT1, GYRA, GYRB2, HA1, HA11, HA2, HA3, HA4, HA5, HA6, HA7, HA9, HAC1,
HAC12, HAC2, HAC4, HAC5, HAE, HAG1, HAG2, HAI1, HAK5, HAM2, HAM3, HAM4, HAOX1, HAOX2, HAP13, HAP6, HAP8, HAT1, HAT2, HAT22, HAT3, HAT9, HB-1, HB-12, HB-2
